Set: NCI-H2291
Species: Homo sapiens
Database: Harmonizome dataset GDSC Cell Line Gene Expression Profiles
Description: disease: adenocarcinoma; non-small cell lung cancer (lung primary) (Cell Line Ontology, CLO_0008070)
Set type: cell line
Association: gene-cell line associations by differential expression of gene across cell lines
Measurement: gene expression by microarray

High expression (100):
OR3A1, OR3A2, YWHAH, RBMS2, TRNAU1AP, GPX4, NEFH, GABRB2, GALNT12, TAF7L, ORMDL2, UBE2L3, ITGB6, IL37, NPC2, FOXE1, ADGRF5, TINF2, TMEM43, SOAT1, HNRNPAB, CHMP2B, RPP14, ST6GALNAC5, EPHX3,
GMPPB, TUBB4B, AK1, NR3C2, ZNF702P, POLR1F, SLC16A8, TXN, ALPK3, TUSC2, MYD88, RHOA, ADAM5, MYL7, MGLL, ARPC5L, HMOX2, YOD1, PLAUR, NCAPG2, LSM3, PTBP3, RASAL2, MYH9, ZNF223,
TOMM22, MBIP, JPT1, ARPC1A, PITRM1, PSMA2, KITLG, RANBP1, POLR2F, HAO1, ABHD5, TRAPPC3, TPO, ALCAM, DIAPH3, RALB, MAPKAP1, STAG3, XRCC6, PRPF4, CORO1C, CDC50A, STS, SMC5, FBP1,
RPP30, OAT, RPE, ITGA2, GPD2, CKS2, ABCF2, KIR2DS3, ENTPD7, APOBEC3B, COPS6, IL27RA, UBA3, CALB2, KDELR2, CDCA3, RPA3, PTER, VRK2, ARL6IP1, KRT7, NPTX2, GPR39, TBXT, REG1B

Low expression (235):
PTPRA, PPP6R3, VPS8, MYCBP2, ARAP1, MRPS31, AAAS, RBM10, DAXX, BCL9, ARHGEF7, MTMR6, WBP4, RXRB, HDDC2, N4BP2L2, RALGAPB, DCAF8, POLR1D, FAN1, LARS1, DELE1, SNX5, PAPOLG, FAM168A,
SNX11, SETDB1, CUL4A, HERC1, ANKZF1, DYNC2LI1, MTRF1, S100PBP, UVRAG, SPG21, PARP16, MAP2K5, SPATS2, RGL1, PELP1, SGK2, MCM3AP, ITPA, BBS1, ZMYM5, TIPRL, ASPSCR1, CRADD, PIK3C3, PHF21A,
PSPC1, AFG3L2, INTS6, MAP3K15, NEB, RBM26, REPS1, SIRT2, VPS52, PHF10, PTDSS2, ZBTB22, CALHM2, TTC31, PCYOX1L, ZNF271P, ZBTB3, ERC1, ALG5, ADARB1, SIRT6, HERC2, ZNF423, SIDT2, TBC1D16,
UBR2, FRY, GDPD5, PPOX, PLA2G4B, PEX12, GRM6, TCL6, CRY2, CACNA1A, RNASEH2B, TCF12, PEX11B, ERLIN2, MPHOSPH8, ZMYM2, NFIX, IDH3B, ZCCHC2, NCOA1, CAMK2B, ATM, CDK8, ANKMY1, WDR7,
PAN2, IFT88, RCBTB1, WHR1, NT5C, ARL17A, CUTA, RBM8A, PSME3IP1, TTC17, ZNF324, CELF1, GM2A, ZNF335, ZNF652, CSNK2A1, ECM1, PTCD2, CPT1A, CCS, USP6, HIBCH, RAB11FIP3, FCHSD2, ZNF329,
SARNP, PEMT, THAP3, CDK5R1, ITGBL1, CHST5, CHSY1, SULT4A1, H1-6, CDC16, ATG13, ATP5MC2, PRUNE1, DGKZ, LMO2, MAST3, SLC7A1, FAM8A1, PKIG, UBL3, PAQR6, PDLIM3, STC2, VPS13C, RALGAPA1,
RBM4B, ALMS1, NARS1, DYM, KMT5B, SEC23B, COIL, GLI2, FAABTP, TCF7, VPS16, KALRN, GAPDHS, FKBP1A, ZFC3H1, AKAP11, MED12, NFATC3, ZNF133, ZNF236, HMBOX1, POLR2G, DLX2, TUBGCP3, ODAD2,
SCAF8, HDAC7, SLC35A1, PLEKHM2, DNAJC3, ZNF428, PCSK6, COX10, MAPKBP1, WSB1, ZMYM4, USP12, ATF2, IFT74, LONRF1, DXO, CFDP1, UPF3A, CTAG2, COX15, TAF15, HOXC4, PDE7B, TAF6L, TBC1D17,
ATP5MC1, MYBBP1A, LRCH1, PER2, RSAD1, NUP43, KBTBD4, CLUL1, TDRD3, DVL2, ZBTB5, KIF13A, SRSF6, SLC25A15, STAT5B, PMEL, BAG1, TMPRSS15, ZNF507, WDR59, FAR2, SLC39A6, DBT, PGAP3, TRAPPC6A,
LANCL1, HDAC3, HOXA7, LZTS1, MAPRE2, DNAJC24, PRKCB, MTA1, CSF2RB, ARHGEF6
